# NCI-H1304

Organism: Homo sapiens
Source: Harmonizome dataset COSMIC Cell Line Gene Mutation Profiles
Set type: cell line
Association: gene-cell line associations by mutation of gene in cell line
Measurement: gene mutation by data aggregation

disease: carcinoma; classic small cell lung cancer (lung primary) (Cell Line Ontology, CLO_0007987)

Genes (353):
A4GNT, ABCB5, ABCD1, ADAM2, ADAM23, ADAMTS20, ADAMTS3, ADGRE5, ADGRL4, AGR3, AKAP13, AKAP6, ANK2, ANKRD36, ANKRD45, ANKS1B, ANO2, ARFGEF1, ARFGEF2, ARSL, ASXL2, ASZ1, ATAD3C, ATG2A, ATP10D,
ATP1A3, ATP8A2, ATP8B2, B3GNT4, BCAR1, BDNF, BECN1, BRD9, BSPRY, BTBD8, CALB2, CALN1, CAPZA3, CBR4, CBS, CCDC90B, CCT3, CCT8, CD180, CD82, CDCA3, CDH12, CDK15, CEACAM18, CETP,
CFAP65, CGNL1, CHD3, CHD7, CHGA, CLASP1, CLASP2, CLEC14A, CLEC1B, CMYA5, CNGA2, CNGB1, CNTNAP3, COQ2, CORO1B, COX7A2, CROCC, CSMD1, CSNK2A2, CST9L, CSTF2T, CYP2F1, DCLK2, DDC, DIAPH3,
DNAH9, DNAJC6, DOCK4, DRC11, DSCAM, EGF, EHD4, ENPEP, EPC2, EPPK1, EPX, ESYT3, EYS, F13A1, FABP3, FBXO10, FCGBP, FDX2, FGR, FHOD3, FKBP2, FMNL2, FOCAD, FOXO4, FSTL5,
GALT, GEMIN5, GGT5, GJA8, GLIS3, GMEB1, GREB1L, GTPBP2, GYG1, H1-3, HAMP, HCAR3, HCK, HDAC7, HELZ2, HEXD, HIF1A, HLA-B, HLA-C, HMGCL, HMGCS2, HNRNPUL1, HOXA2, HPR, HRNR,
ICA1L, IFT52, IL17RD, IL25, ILDR1, IMMT, INF2, INPP5D, INSM1, INTS8, IQCN, IQSEC1, IRAK3, ITPR2, ITPR3, KCNC4, KCNF1, KCNJ4, KIAA0825, KIR2DL4, KIR3DX1, KLF12, KLF8, KNDC1, KPNB1,
KRTAP4-6, LAMA1, LELP1, LOXHD1, LPO, LRCH4, LRRC8C, LY6G6C, LY9, LYST, MADD, MAGEC2, MDH1, MGAM, MLXIP, MNDA, MOSPD3, MROH2B, MRPL18, MTIF2, MUC16, MUC3A, MUC3B, MUC5AC, MUC5B,
MUC6, MX2, MYO18A, MYOM1, NAALAD2, NBAS, NBPF3, NCKAP5, NLRP12, NLRP7, NOX4, NOX5, NSUN6, NUCB1, NUP210, NUP210L, NUTM2G, OLFM3, OPRM1, OR2J2, OR4F15, OR4K5, OR4S1, OR4X2, OR52R1,
OR56A1, OR6C76, OR8K1, OSBPL1A, OTULINL, PACC1, PALLD, PAPOLG, PARD3B, PASK, PCDH11X, PCDHGB6, PCF11, PCOLCE2, PDE4DIP, PDS5B, PDZD4, PHACTR2, PHKB, PHLPP1, PIK3CA, PITX2, PLXNA4, PNLIPRP1, PNMA3,
POM121L12, POM121L4P, POTEG, PPP2R5C, PPP3CA, PRMT2, PRPF38B, PTCD1, PTPN21, PTPRT, PTTG2, PURA, QRICH2, QSOX1, RAB3B, RAG1, RAPGEF3, RB1, RBM12, RC3H2, RFX8, RIF1, RIPK2, RNF144A, RNFT2,
RPGR, RPL14, RPS3, RRBP1, RSPO2, RTEL1, RUVBL1, SALL1, SAMD9, SAXO6, SCAF1, SCN4B, SCPEP1, SDS, SEC16B, SEMA4D, SEMA6D, SEPTIN9, SLC22A24, SLC24A3, SLC26A3, SLC27A4, SLC2A9, SLC38A11, SLC38A7,
SLC44A4, SLC60A1, SLC6A20, SLCO4C1, SLCO5A1, SMC1A, SMPD3, SMPD4, SPEG, STK32A, SUPT6H, SV2A, SYNE1, SZT2, TASP1, TDRD7, TEKT2, TENM4, TESMIN, TGFB1, TGM1, THOC2, TJP1, TKFC, TMED1,
TMEM132C, TMEM14C, TNKS, TNS2, TNS4, TNXB, TP53, TPD52L2, TPTE, TRDMT1, TREM1, TRIM44, TRMT1, TSKS, TSNARE1, TSPEAR, TTC38, TTC7A, TTN, TUBB7P, TYK2, UBXN2A, UEVLD, UHRF2, UNC45B,
UROD, UTRN, VAMP3, VAV3, VEGFC, VMAC, VWDE, WDR33, WDR87, WT1, XPNPEP2, XRCC2, ZCCHC2, ZHX2, ZNF282, ZNF292, ZNF34, ZNF407, ZNF423, ZNF431, ZNF438, ZNF449, ZNF550, ZNF557, ZNF729,
ZNF831, ZNRD2, ZSCAN5C
